# GO0004950 chemokine receptor activity

Organism: Homo sapiens
Source: miEAA, miRWalk GO mature

microRNAs (6):
hsa-miR-155-5p, hsa-miR-335-5p, hsa-miR-146a-5p, hsa-miR-21-5p, hsa-miR-26b-5p, hsa-miR-744-3p
